monocyte - Fallopian Tube
Homo sapiens, Enrichr library HuBMAP ASCTplusB augmented 2022

Set type: marker genes of a cell type
Resource: https://hubmapconsortium.github.io/ccf-asct-reporter/

Genes (101):
ACR ADCYAP1R1 ADH1A ADORA3 ANKRD65 APCDD1 ASGR2 ATG9B BIN2 C1QA C1QB C1QC C7 CCL23 CCL4L2 CCR2 CCR5 CD1C CD2 CD247 CD300A CD300LF CD3E CD48 CD53
CD69 CLEC10A CXCR1 CXorf65 CYBB CYP4F12 DCAF12L2 FCER1A FCGR3A FCGR3B FGD3 FGR FMO2 FOLR2 FREM1 GATA5 GIMAP4 GLT1D1 GZMA HBA2 HK3 HLA-DRB1 IGHG1 IGHM IQSEC3
JAML KCNK17 KNDC1 LAPTM5 LCP2 LILRB2 LRRC3B LY86 LYVE1 LYZ MAOB MARCO MNDA MPEG1 MROH5 MS4A14 MS4A4A NAPSB NCF1B NCF4 NKG7 OXER1 P2RY13 P2RY14 PARVG
PLCB2 PNMA8B PRF1 PTPRN2 RERG RNASE6 RP11-1094M14.8 SASH3 SH2D3C SLC44A4 SLC5A9 SLCO2B1 SMOC2 SNCAIP STAB1 TIPE2 TLR8 TMC8 TMEM176A TNNI2 TSPEAR TYROBP UBASH3A VSIG4 WIPF3
ZDHHC11B
